# regulation of mononuclear cell migration

Organism: Homo sapiens
Source: Harmonizome dataset GO Biological Process Annotations
Set type: biological process
Association: gene-biological process associations from curated gene annotations
Measurement: association by literature curation

Any process that modulates the rate, frequency or extent of mononuclear cell migration. Mononuclear cell migration is the movement of a mononuclear cell within or between different tissues and organs of the body. (Gene Ontology, GO_0071675)

Genes (12):
BMP5, C3AR1, CCL2, CCL5, CMKLR1, IL4, LGALS3, PTPRJ, RARRES2, SLIT2, THBS1, TNF

Link: http://amigo.geneontology.org/amigo/term/GO:0071675
